HAND2 related congenital heart defect
Homo sapiens, GenCC gene-disease validity submissions

Identifier: MONDO:0800476

Genes (1):
- HAND2 (heart and neural crest derivatives expressed 2): moderate (autosomal dominant, ClinGen) PMID:9171826 PMID:10675351
